Organism: Homo sapiens
Source: Harmonizome dataset Pathway Commons Protein-Protein Interactions
Set type: interacting protein
Association: protein-protein associations from low-throughput or high-throughput protein-protein interaction data
Measurement: association by data aggregation

Genes (98):
ACTA2, ACTG2, ACTN2, ACTN3, AKAP9, CALD1, CALM1, CAMK2A, CAMK2B, CAMK2D, CAMK2G, CNGA1, CNGB1, CPLX1, DES, DLG4, DMD, GRIN1, GRIN2A, GRIN2B, GRIN2C, GRIN2D, ITGA1, ITGB5, LMOD1,
MYBPC1, MYBPC2, MYBPC3, MYH11, MYH3, MYH6, MYH8, MYL1, MYL12B, MYL2, MYL3, MYL4, MYL6, MYL6B, MYL9, NEB, NEFL, NFATC1, NFATC2, NFATC3, PLA2G4A, PPFIA1, PPFIA2, PPFIA3, PPFIA4,
PPP3CA, PPP3CB, PPP3R1, PRKCA, PRKCB, PRKCD, PRKCZ, PXN, PYGB, PYGL, PYGM, RAB3A, RASGRF1, RASGRF2, RASGRP1, RASGRP2, RASGRP4, RHO, RIMS1, SLC17A7, SNAP25, SORBS1, SORBS3, STX1A, STXBP1,
SYT1, SYT5, TCAP, TLN1, TMOD1, TNNC1, TNNC2, TNNI1, TNNI2, TNNI3, TNNT1, TNNT2, TNNT3, TPM1, TPM2, TPM3, TPM4, TSPOAP1, TTN, UNC13B, VAMP2, VCL, VIM

Gene set: CATSPER4
cation channel, sperm associated 4.  (NCBI Entrez Gene Database, 378807)
Link: http://www.ncbi.nlm.nih.gov/gene/378807
